# DLX5 (distal-less homeobox 5)

Organism: Homo sapiens
Source: ChEA3 tissue library, innate immunity
Content: genes co-expressed with the factor in samples of this tissue

Co-expressed genes (300):
PPP1R26P2, OR7E25P, RP3-431P23.2, SEPTIN14P24, RP11-362B23.1, AC006960.5, MRM3P1, RPS2P25, RPL29P32, RP11-449I17.9, OR4A10P, HMGN1P6, IGKV3-34, NDUFB4P7, RP11-588D3.1, NXPE1, OR1M4P, H2BC1, RP11-396C23.3, GRAMD4P4, RP11-255M6.1, OR8B7P, RP11-1379J22.7, RP11-528M18.3, CTD-3073N11.5,
RP11-170L3.6, NDUFA3P6, KB-1592A4.16, RP11-19P22.2, S100A7A, PRAMEF9, MED28P6, SERF1AP1, RP5-1173P7.1, OR13C2, NANOGNBP3, FXYD4, KPRP, VN1R96P, RP13-347D8.1, OR6P1, RP11-567O18.1, PIGPP4, KRTAP25-1, RP4-620E11.5, RP11-529J17.3, RP11-535I24.2, UMOD, OR51A8P, RPS6P12,
VN2R3P, RP11-747H7.1, OR7E87P, PIGPP2, OR7C1, DRC11L, RP11-137P24.5, DOCK11P1, MFRP, CTB-10G5.1, CT47B1, RP11-1060J15.5, NTSR2, AC144838.3, KRT18P49, RP11-72M10.8, IGHVII-51-2, ZNRF2P3, CTD-3020H12.3, CT47A6, OR51F1, HTR3E, MTND4P2, RP11-39H3.1, MAGEA1,
AF238378.7, CTB-158E9.2, ARL2BPP7, RP11-129O7.2, RP11-313I2.8, FAM90A11, OR7E116P, AC018892.3, CTC-344H19.6, RP1-288M22.1, AC073621.2, RP11-313I2.10, RP11-932O9.3, ABCB10P4, NCAPGP2, FOXI2, AC074141.3, AC109815.2, MTND2P11, MRPS35P3, HMGN1P32, CTC-559E9.12, RP5-1116H23.1, MTND2P13, MTND1P29,
HINT2P1, SRD5A3P1, RP11-232D9.2, MTND3P9, OR4K1, OR4K5, PPP1R2C, RP1-8B22.2, ENPP7P13, RP11-646E18.3, OR4C5, RP1-90J20.10, OR4D7P, NAP1L6P, MUC2, FRG2IP, MUCL3, SPATA31A3, RP11-241I20.5, OR52E8, OR4F28P, RP11-986E7.2, PCMTD1P3, KLK3, OR7E35P,
ABCB10P1, CH507-254M2.6, KLF8P1, CMB9-22P13.1, H2BW2, ERVW-2, RP11-683L23.6, RP11-122C5.2, RP11-9G10.1, POTEM, TRIM51HP, RP11-19J5.1, GOLGA2P9, RP11-180P8.4, ADIG, RP11-432M8.6, OR6X1, SEPTIN14P4, SSX9P, CYP2G1P, RPL12P45, CTD-2593A12.3, OR52S1P, SSX6P, IGKV3D-34,
ARHGAP23P1, AC005176.3, RP11-359P14.3, DEFB108C, METTL21A, AC114755.2, LLPHP1, KCNH5, MRPS5P3, LRCH3, RP3-491M17.1, SNURFL, RP11-305A4.5, AC124944.4, NSRP1P1, MTCO3P8, TMEM144, RP3-525L6.2, SLC35G5, RP1-43O17.2, RP11-578F21.4, KRTAP5-7, OTOL1, RPL23AP62, RP11-548K12.2,
UBTFL11, RP1-321E8.5, AC139712.1, EPPIN-WFDC6, OR51L1, NF1P9, AGTR2, RP11-366M4.18, RPL23AP94, OR10J8P, TRAPPC2P2, RP11-95P2.4, RP1-90J4.2, RP13-140E4.1, ABCD1P2, BPHL, RP11-548K12.1, RP11-484L7.1, DPRXP7, CNOT4P1, SMARCE1P7, KRTAP9-8, SLC22A8, AF038458.4, ATP5MC1P6,
CDC27P3, MTND6P3, CH507-152C13.3, RAET1E, RP11-344N17.12, AC008914.1, CATSPERD, C6orf15, AC003973.1, OR8D2, SERPINA13P, AC087651.2, RP11-654C22.1, MTATP8P1, RP11-451G4.2, CIBAR1P2, DNAJC19P1, RP11-267M23.7, SCML2P1, RP11-290O12.1, KCNJ6, KLK2, AP000351.1, RP11-700E23.3, LLNLF-136C3.1,
CNKSR3, MTND6P5, CTD-2206N4.5, DDX51, RIC8B, FAM107A, NPVF, KRT13, MIPEPP2, CTC-535M15.1, RP11-375N15.1, HIPK4, RP11-59E19.3, AC007115.3, ZNF442, RP11-310H4.6, TMTC3, TINAG, HSPA8P13, SCRG1, RPS6KA5, RP11-402G3.5, CRIPTOP4, RP13-492C18.1, RFC5P1,
CPT1C, RP11-393M18.5, RP11-499P1.1, TBX5, AC018696.1, TPRKBP1, RP11-959I15.1, RP11-408E5.4, NMNAT1P5, RWDD4P1, RP11-88L20.1, SAG, SMAD2, ACTN4P2, OR4E1, RP11-321E2.7, GCNT1P5, ZNF667, PPP1R2P6, RP11-1223D19.1, OR7E46P, BTBD9, MTCO3P4, DEFB105A, GJB1,
RP3-364H10.1, RP11-643N23.1, CHST12, PLA2R1, KLK11, DUX4L13, HLA-V, NEK5, RNASE13, TPTE2P3, OTC, POU2AF1, RP11-4M23.7, AC073065.3, CYP2A7P1, CTRC, AC026150.6, RP11-552J9.12, RP11-113D6.9, GAGE1, RP11-601H16.1, MRPS6P4, MYO15A, TRIM64C, DDX11L1
